# Short greater sciatic notch

Organism: Homo sapiens
Source: Human Phenotype Ontology gene annotations

The sacroiliac joint in the bony pelvis connects the sacrum and the ilium of the pelvis, which are joined by strong ligaments. The notch is located directly superior to the joint. This term refers to a reduction in the height of the notch.

Genes with this phenotype in their diseases (5):
- COL2A1 (collagen type II alpha 1 chain): spondylometaphyseal dysplasia Algerian type (OMIM:184253)
- FGFR3 (fibroblast growth factor receptor 3): thanatophoric dysplasia type 2 (OMIM:187601); Thanatophoric dysplasia type 1 (ORPHA:1860, very frequent); thanatophoric dysplasia type 1 (OMIM:187600)
- GPC3 (glypican 3): Simpson-Golabi-Behmel syndrome type 1 (OMIM:312870)
- SLC26A2 (solute carrier family 26 member 2): atelosteogenesis type II (OMIM:256050)
- TRPV4 (transient receptor potential cation channel subfamily V member 4): Spondylometaphyseal dysplasia, Kozlowski type (ORPHA:93314, occasional)

Identifier: HP:0003185
Synonyms: Short sacroiliac notch; Shortened sacroiliac notches; Small sacroiliac notch
Parent terms: is a Abnormal greater sciatic notch morphology
